Gene set: PMC10362029-41598 2023 35401 MOESM3 ESM.pdf-1-E2F1 E2F1
Species: Homo sapiens
Database: Enrichr library Rummagene transcription factors
Study: PMC10362029
Set type: gene sets mined from supplementary tables of open-access papers
Resource: https://rummagene.com/

Genes (45):
- ERCC2 (ERCC excision repair 2, TFIIH core complex helicase subunit)
- ENTR1 (endosome associated trafficking regulator 1)
- ERCC1 (ERCC excision repair 1, endonuclease non-catalytic subunit)
- ECRG4 (ECRG4 augurin precursor)
- EIF4E (eukaryotic translation initiation factor 4E)
- EPB41 (erythrocyte membrane protein band 4.1)
- E4F1 (E4F transcription factor 1)
- EME1 (essential meiotic structure-specific endonuclease 1)
- EP400 (E1A binding protein p400)
- EPS8 (EGFR pathway substrate 8, signaling adaptor)
- EGFR (epidermal growth factor receptor)
- EIF4G2 (eukaryotic translation initiation factor 4 gamma 2)
- EPGN (epithelial mitogen)
- EDN3 (endothelin 3)
- E2F3 (E2F transcription factor 3)
- ERCC3 (ERCC excision repair 3, TFIIH core complex helicase subunit)
- EGF (epidermal growth factor)
- ERCC4 (ERCC excision repair 4, endonuclease catalytic subunit)
- EIF4G1 (eukaryotic translation initiation factor 4 gamma 1)
- ERCC6 (ERCC excision repair 6, chromatin remodeling factor)
- EIF4EBP1 (eukaryotic translation initiation factor 4E binding protein 1)
- E2F2 (E2F transcription factor 2)
- E2F6 (E2F transcription factor 6)
- ECD (ecdysoneless cell cycle regulator)
- EPC2 (enhancer of polycomb 2)
- E2F7 (E2F transcription factor 7)
- EML4 (EMAP like 4)
- E2F5 (E2F transcription factor 5)
- EHMT2 (euchromatic histone lysine methyltransferase 2)
- EPC1 (enhancer of polycomb 1)
- EML1 (EMAP like 1)
- EP300 (EP300 lysine acetyltransferase)
- EID1 (EP300 interacting inhibitor of differentiation 1)
- EFHC1 (EF-hand domain containing 1)
- EIF2AK4 (eukaryotic translation initiation factor 2 alpha kinase 4)
- EME2 (essential meiotic structure-specific endonuclease subunit 2)
- E2F8 (E2F transcription factor 8)
- E2F4 (E2F transcription factor 4)
- EDNRA (endothelin receptor type A)
- EFHC2 (EF-hand domain containing 2)
- ENSA (endosulfine alpha)
- ECT2 (epithelial cell transforming 2)
- EDN1 (endothelin 1)
- EML3 (EMAP like 3)
- EPB41L2 (erythrocyte membrane protein band 4.1 like 2)
